GO term: cell cycle G1/S phase transition
Species: Aspergillus nidulans FGSC A4
Database: Gene Ontology annotations
Description: The cell cycle process by which a cell in G1 phase commits to S phase.
Identifier: GO:0044843
Parent terms: is a cell cycle phase transition
Child terms with annotated genes: G1/S transition of mitotic cell cycle (18)
Aspect: biological process
Evidence codes: IEA electronic annotation

Genes annotated directly (1):
- ANIA_03795 (G1/S-specific cyclin): involved in, IEA

Further genes annotated to more specific terms (17):
- ANIA_00226 (putative ubiquitin conjugating enzyme (UbcC))
- ANIA_00699 (cyclin-dependent serine/threonine-protein kinase cak1)
- ANIA_02137 (cyclin family protein)
- ANIA_03154 (protein rgdA)
- ANIA_03450 (serine/threonine protein kinase CDC7)
- ANIA_05405 (putative APSES transcription factor Xbp1)
- ANIA_06333 (uncharacterized protein)
- ANIA_06715 (putative APSES transcription factor (MbpA))
- ANIA_08092 (uncharacterized protein)
- cnaA
- nimE (B-type cyclin nimE)
- nimX (cyclin-dependent serine/threonine-protein kinase nimX)
- rrd1
- sconB
- sitA (protein sitA)
- skpA (SCF ubiquitin ligase subunit skpA)
- spt6 (chromatin-remodeling histone chaperone SPT6)
